Noonan syndrome 3
Xenopus laevis, Alliance of Genome Resources disease annotations

A Noonan syndrome that has material basis in heterozygous mutation in the KRAS gene.

Identifier: DOID:0060581
Synonyms: NS3
Parent terms: is a autosomal dominant disease; is a Noonan syndrome
Evidence codes: IEA electronic annotation

Associated genes (2):
- krasl.S (KRAS proto-oncogene, GTPase like S homeolog): implicated via orthology, IEA based on KRAS (Hsa)
- krasl.L (KRAS proto-oncogene, GTPase like L homeolog): implicated via orthology, IEA based on KRAS (Hsa)
